Cell type: B cell, Ovary, Ovarian Cancer
Species: Homo sapiens
Database: CellMarker 2.0
Cell Ontology: CL:0000236
Papers: Dissociation of solid tumor tissues with cold active protease for single-cell RNA-seq minimizes conserved collagenase-associated stress responses. Genome biology 2019 (PMID 31623682) | Assessment of the expression of the immune checkpoint molecules PD-1, CTLA4, TIM-3 and LAG-3 across different cancers in relation to treatment response, tumor-infiltrating immune cells and survival. International journal of cancer 2019 (PMID 31721169) | Immunogenomic profiling determines responses to combined PARP and PD-1 inhibition in ovarian cancer. Nature communications 2020 (PMID 32193378) | Demystifying “drop-outs” in single-cell UMI data. Genome biology 2020 (PMID 32762710) | Single-cell RNA-seq highlights a specific carcinoembryonic cluster in ovarian cancer. Cell death & disease 2021 (PMID 34775482)
Tissue: Ovary
Condition: Ovarian Cancer

Marker genes (9):
- IGLC3 (immunoglobulin lambda constant 3 (Kern-Oz+ marker)): experiment (PMID 34775482)
- CD79A (CD79a molecule): experiment (PMID 32762710)
- IGHG4 (immunoglobulin heavy constant gamma 4 (G4m marker)): experiment (PMID 34775482)
- CD19 (CD19 molecule): experiment (PMID 31623682, 31721169)
- MS4A1 (membrane spanning 4-domains A1): reported as CD20; experiment (PMID 32193378, 32762710)
- CD79B (CD79b molecule): experiment (PMID 32762710)
- IGLC2 (immunoglobulin lambda constant 2): experiment (PMID 34775482)
- IGKC (immunoglobulin kappa constant): experiment (PMID 34775482)
- JCHAIN (joining chain of multimeric IgA and IgM): experiment (PMID 34775482)
